GeneRIF Biological Term Annotations
Organism: Homo sapiens
Source: Harmonizome
Statements describing functions of genes distilled from biomedical publications

leukemialymphomas: CADM1, CCND3, CD7, PIN1
tumorendothelial: BSG, IGF1, ITGA3, MIR126, SELE, TIMP1
ivs1012ga: CYP3A4, MSH2
tumorexpressed: CD244, LAIR1
indexand: DRD2, LEPR, OPRM1
transportlike: HRAS, SNAI1, TP53
developmentrelated: CTNNB1, FOXC1, GATA6, NANOG, PBX1, WNT1
proteinstranscription: AKT1, TP53, TWIST1
earlyprimary: MYC, SMC1A, SMC3
binding3: CSE1L, STAT3
domainrestores: HIF1A, VHL
transcriptionregulatory: BMI1, HNRNPK, MYB, POLR3H
apoptosisindependent: DIABLO, IL21
productiondeposition: APP, MAPT
synthesisindependent: CSF2, INS, TLR1, TLR2, TLR5, TNF
lineagedetermining: AHR, HTT
cadherin23: CDH23, USH1C
domainshc: DDR2, SHC1
familyinteracting: ITCH, NDFIP1, NDFIP2
macrophagesa: AIM2, NLRP3
proteinsorting: LDLR, MYLIP
saddleshaped: APOA1, NCR2
lipidassociated: APOA1, APOE, MSR1, TLR1
terminalis: ABCA5, SHBG
officinalis: NFKB1, PTGES
gpr124: ADGRA2, MIR138-1
ivs51ga: AAAS, EXT1, PRPF31
apoceruloplasmin: CP, NPC1
deficiencyi: FERMT3, ITGB2
proteinbased: CCNB1, LY75, MYOC, PRNP
